meningioma
Saccharomyces cerevisiae S288C, Alliance of Genome Resources disease annotations

A central nervous system cancer that are manifested in the central nervous system and arise from the arachnoid cap cells of the arachnoid villi in the meninges.

Identifier: DOID:3565
Synonyms: meningiomas; meningiomatoses; meningiomatosis; meningothelial cell tumor; multiple meningioma; multiple meningiomas
Parent terms: is a central nervous system cancer; is a Nerve Tissue Neoplasms; is a Vascular Tissue Neoplasms; is a Meningeal Neoplasms
Child terms with annotated genes: familial meningioma (1)
Evidence codes: IEA electronic annotation; ISS sequence or structural similarity

Associated genes (4):
- PHO8 (alkaline phosphatase PHO8): implicated, ISS based on ALPL (Hsa) PMID:25860149
- RAD57 (putative DNA-dependent ATPase RAD57): implicated via orthology, IEA based on XRCC3 (Hsa)
- SFH1 (Sfh1p): implicated via orthology, IEA based on SMARCB1 (Hsa)
- SNF5 (Snf5p): implicated via orthology, IEA based on SMARCB1 (Hsa)

Further genes annotated to more specific terms (1):
TEP1
